Compound: Vasoactive intestinal peptide
Organism: Homo sapiens
Source: Probes & Drugs

Targets (8):
- ADRA1A (adrenoceptor alpha 1A): antagonist; drug target
- ADRA1B (adrenoceptor alpha 1B): antagonist; drug target
- ADRA1D (adrenoceptor alpha 1D): antagonist; drug target
- ADRA2A (adrenoceptor alpha 2A): antagonist; drug target
- ADRA2B (adrenoceptor alpha 2B): antagonist; drug target
- ADRA2C (adrenoceptor alpha 2C): antagonist; drug target
- VIPR1 (vasoactive intestinal peptide receptor 1): antagonist
- VIPR2 (vasoactive intestinal peptide receptor 2): cellular pActivity 9.72
